# Perineal hypospadias

Organism: Homo sapiens
Source: Human Phenotype Ontology gene annotations

Hypospadias with location of the urethral meatus in the perineal region.

Genes with this phenotype in their diseases (6):
- AR (androgen receptor): Hypospadias 1, X-Linked (OMIM:300633, 2/2); Partial androgen insensitivity syndrome (ORPHA:90797, occasional); partial androgen insensitivity syndrome (OMIM:312300, 5/5)
- DNAJC19 (DnaJ heat shock protein family (Hsp40) member C19): Dilated cardiomyopathy with ataxia (ORPHA:66634, occasional)
- GATA4 (GATA binding protein 4): testicular anomalies with or without congenital heart disease (OMIM:615542, 1/3)
- HSD3B2 (hydroxy-delta-5-steroid dehydrogenase, 3 beta- and steroid delta-isomerase 2): congenital adrenal hyperplasia due to 3-beta-hydroxysteroid dehydrogenase deficiency (OMIM:201810, 1/4)
- SOX9 (SRY-box transcription factor 9): 46,XY sex reversal 10 (OMIM:616425, 2/5); 46,XX sex reversal 2 (OMIM:278850)
- SRD5A2 (steroid 5 alpha-reductase 2): 46,XY disorder of sex development due to 5-alpha-reductase 2 deficiency (OMIM:264600); 46,XY difference of sex development due to 5-alpha-reductase 2 deficiency (ORPHA:753, very frequent)

Identifier: HP:0000051
Parent terms: is a Hypospadias
